Organism: Homo sapiens
Source: Harmonizome
curated annotations of genes with biological processes

DDX39B, THOC1, THOC5 (negative regulation of cell cycle checkpoint; Any process that stops, prevents or reduces the frequency, rate or extent of cell cycle checkpoint. (Gene Ontology, GO_1901977))
ALDH1A1, GAD1, GAD2, SLC38A1 (gamma-aminobutyric acid biosynthetic process; The chemical reactions and pathways resulting in the formation of gamma-aminobutyric acid (GABA, 4-aminobutyrate), an amino acid which acts as a neurotransmitter in some organisms. (Gene Ontology, GO_0009449))
DPYSL5, GORASP1, RAPGEF2, YWHAH (negative regulation of dendrite morphogenesis; Any process that stops, prevents, or reduces the frequency, rate or extent of dendrite morphogenesis. (Gene Ontology, GO_0050774))
RBPJ (blood vessel endothelial cell fate commitment; The commitment of a cell to a blood vessel endothelial cell fate and its capacity to differentiate into a blood vessel endothelial cell. (Gene Ontology, GO_0060846))
SETD3 (peptidyl-histidine modification; The modification of peptidyl-histidine. (Gene Ontology, GO_0018202))
TENT4A, TENT4B, TUT4, TUT7 (RNA 3' uridylation)
BLOC1S5, BLOC1S6 (regulation of pigment cell differentiation; Any process that modulates the frequency, rate or extent of pigmented cell differentiation. (Gene Ontology, GO_0050932))
EP300 (peptidyl-lysine crotonylation)
LRRK2, PRKN, PINK1 (regulation of synaptic vesicle transport; Any process that modulates the frequency, rate or extent of synaptic vesicle transport. (Gene Ontology, GO_1902803))
SIX4 (trigeminal ganglion development; The process whose specific outcome is the progression of a trigeminal ganglion over time, from its formation to the mature structure. (Gene Ontology, GO_0061551))
CAMK2A, MGLL (regulation of endocannabinoid signaling pathway; Any process that modulates the frequency, rate or extent of endocannabinoid signaling pathway. (Gene Ontology, GO_2000124))
ADHFE1, GAD1, GAD2, GLUD1, GLUD2, GLUL (glutamate catabolic process; The chemical reactions and pathways resulting in the breakdown of glutamate, the anion of 2-aminopentanedioic acid. (Gene Ontology, GO_0006538))
MTFMT (charged-tRNA amino acid modification; The covalent alteration of an amino acid charged on a tRNA before it is incorporated into a protein, as in N-formylmethionine, selenocysteine or pyrrolysine. (Gene Ontology, GO_0019988))
CEP290, FGFR2, PROX1, SOX9 (otic vesicle formation; The process resulting in the transition of the otic placode into the otic vesicle, a transient embryonic structure formed during development of the vertebrate inner ear. (Gene Ontology, GO_0030916))
CMPK2, DTYMK (pyrimidine deoxyribonucleoside diphosphate biosynthetic process; The chemical reactions and pathways resulting in the formation of pyrimidine deoxyribonucleoside diphosphate, a compound consisting of a pyrimidine base linked to a deoxyribose sugar esterified with diphosphate on the sugar. (Gene Ontology, GO_0009197))
DNAJC19, PHB2 (regulation of cardiolipin metabolic process; Any process that modulates the frequency, rate or extent of cardiolipin metabolic process. (Gene Ontology, GO_1900208))
AKAP9, GPSM2, SPOUT1, TBCCD1 (maintenance of centrosome location; Any process in which a centrosome is maintained in a specific location within a cell and prevented from moving elsewhere. (Gene Ontology, GO_0051661))
EPHX2 (stilbene catabolic process; The chemical reactions and pathways resulting in the breakdown of stilbenes, a class of polyketide compounds formed from cinnamic acid and three molecules of malonyl CoA. (Gene Ontology, GO_0046272))
ENPP3, KARS1, PRG3 (basophil activation; The change in morphology and behavior of a basophil resulting from exposure to a cytokine, chemokine, soluble factor, or to (at least in mammals) an antigen which the basophil has specifically bound via IgE bound to Fc-epsilonRI receptors. (Gene Ontology, GO_0045575))
SCN1B, SCN5A, TRPM4 (Purkinje myocyte action potential)
PKHD1 (regulation of cholangiocyte proliferation)
ABL1, LRRK2, PRKN, SULT1A3, TGM2 (cellular response to dopamine; Any process that results in a change in state or activity of a cell (in terms of movement, secretion, enzyme production, gene expression, etc.) as a result of a dopamine stimulus. (Gene Ontology, GO_1903351))
ALOX12, ALOX5 (leukotriene A4 metabolic process; The chemical reactions and pathways involving leukotriene A4. (Gene Ontology, GO_1901751))
AQP4, DNAAF11, NHERF1 (cerebrospinal fluid circulation)
PAX2, RET (positive regulation of metanephros development; Any process that increases the rate, frequency or extent of metanephros development. Metanephros development is the process whose specific outcome is the progression of the metanephros over time, from its formation to the mature structure. The metanephros is an organ that filters the blood and excretes the end products of body metabolism in the form of urine. (Gene Ontology, GO_0072216))
AHI1, PAX8 (otic vesicle development; The process whose specific outcome is the progression of the otic vesicle over time, from its formation to the mature structure. The otic vesicle is a transient embryonic structure formed during development of the vertebrate inner ear. (Gene Ontology, GO_0071599))
NDNF, SEMA3E (hypothalamic tangential migration using cell-axon interactions; The movement of a hypothalamic neuronal precursor tangentially through the forebrain using an interaction of the migrating cells with axons of other neurons. (Gene Ontology, GO_0021856))
NPHP3 (determination of intestine left/right asymmetry; Determination of the asymmetric location of the intestine loops with respect to the left and right halves of the organism. (Gene Ontology, GO_0071908))
PSAT1, PSPH, SERINC3, SERINC5 (L-serine biosynthetic process; The chemical reactions and pathways resulting in the formation of L-serine, the L-enantiomer of serine, i.e. (2S)-2-amino-3-hydroxypropanoic acid. (Gene Ontology, GO_0006564))
BTK, FCGR2B (regulation of B cell mediated immunity; Any process that modulates the frequency, rate, or extent of B cell mediated immunity. (Gene Ontology, GO_0002712))

Collection: GO Biological Process Annotations 2023
